Cytosolic transfer rnas (TRNA-C)
Drosophila melanogaster, FlyBase gene groups

Identifier: FBgg0000367
Parent terms: subgroup of Transfer rnas (TRNA)
Child terms with annotated genes: Cytosolic proline transfer rnas (TRNA-C-PRO) (17); Cytosolic aspartic acid transfer rnas (TRNA-C-ASP) (14); Cytosolic cysteine transfer rnas (TRNA-C-CYS) (7); Cytosolic glycine transfer rnas (TRNA-C-GLY) (20); Cytosolic serine transfer rnas (TRNA-C-SER) (20); Cytosolic phenylalanine transfer rnas (TRNA-C-PHE) (8); Cytosolic tyrosine transfer rnas (TRNA-C-TYR) (10); Cytosolic alanine transfer rnas (TRNA-C-ALA) (17); Cytosolic tryptophan transfer rnas (TRNA-C-TRP) (8); Cytosolic leucine transfer rnas (TRNA-C-LEU) (22); Cytosolic lysine transfer rnas (TRNA-C-LYS) (19); Cytosolic histidine transfer rnas (TRNA-C-HIS) (6); Cytosolic isoleucine transfer rnas (TRNA-C-ILE) (12); Cytosolic arginine transfer rnas (TRNA-C-ARG) (26); Cytosolic valine transfer rnas (TRNA-C-VAL) (15); Cytosolic asparagine transfer rnas (TRNA-C-ASN) (10); Cytosolic selenocysteine transfer rnas (TRNA-C-SEC) (1); Cytosolic methionine transfer rnas (TRNA-C-MET) (12); Cytosolic glutamic acid transfer rnas (TRNA-C-GLU) (21); Cytosolic threonine transfer rnas (TRNA-C-THR) (18); Cytosolic glutamine transfer rnas (TRNA-C-GLN) (12)

Cytosolic proline transfer rnas (TRNA-C-PRO) (17):
tRNA:Pro-AGG-1-1 tRNA:Pro-AGG-1-2 tRNA:Pro-AGG-1-3 tRNA:Pro-AGG-1-4 tRNA:Pro-AGG-1-5 tRNA:Pro-AGG-1-6 tRNA:Pro-AGG-1-7 tRNA:Pro-CGG-1-1 tRNA:Pro-CGG-2-1 tRNA:Pro-CGG-2-2 tRNA:Pro-CGG-2-3 tRNA:Pro-CGG-3-1 tRNA:Pro-TGG-1-1 tRNA:Pro-TGG-1-2 tRNA:Pro-TGG-1-3 tRNA:Pro-TGG-1-4 tRNA:Pro-TGG-1-5

Cytosolic aspartic acid transfer rnas (TRNA-C-ASP) (14):
- tRNA:Asp-GTC-1-2 (transfer RNA:Aspartic acid-GTC 1-2)
- tRNA:Asp-GTC-1-6 (transfer RNA:Aspartic acid-GTC 1-6)
- tRNA:Asp-GTC-2-1 (transfer RNA:Aspartic acid-GTC 2-1)
- tRNA:Asp-GTC-1-7 (transfer RNA:Aspartic acid-GTC 1-7)
- tRNA:Asp-GTC-1-9 (transfer RNA:Aspartic acid-GTC 1-9)
- tRNA:Asp-GTC-1-5 (transfer RNA:Aspartic acid-GTC 1-5)
- tRNA:Asp-GTC-1-11 (transfer RNA:Aspartic acid-GTC 1-11)
- tRNA:Asp-GTC-1-4 (transfer RNA:Aspartic acid-GTC 1-4)
- tRNA:Asp-GTC-1-12 (transfer RNA:Aspartic acid-GTC 1-12)
- tRNA:Asp-GTC-1-8 (transfer RNA:Aspartic acid-GTC 1-8)
- tRNA:Asp-GTC-1-3 (transfer RNA:Aspartic acid-GTC 1-3)
- tRNA:Asp-GTC-3-1 (transfer RNA:Aspartic acid-GTC 3-1)
- tRNA:Asp-GTC-1-1 (transfer RNA:Aspartic acid-GTC 1-1)
- tRNA:Asp-GTC-1-10 (transfer RNA:Aspartic acid-GTC 1-10)

Cytosolic cysteine transfer rnas (TRNA-C-CYS) (7):
tRNA:Cys-GCA-1-1 tRNA:Cys-GCA-1-2 tRNA:Cys-GCA-1-3 tRNA:Cys-GCA-1-4 tRNA:Cys-GCA-2-1 tRNA:Cys-GCA-3-1 tRNA:Cys-GCA-4-1

Cytosolic glycine transfer rnas (TRNA-C-GLY) (20):
tRNA:Gly-GCC-1-1, tRNA:Gly-GCC-1-10, tRNA:Gly-GCC-1-11, tRNA:Gly-GCC-1-12, tRNA:Gly-GCC-1-13, tRNA:Gly-GCC-1-2, tRNA:Gly-GCC-1-3, tRNA:Gly-GCC-1-4, tRNA:Gly-GCC-1-5, tRNA:Gly-GCC-1-6, tRNA:Gly-GCC-1-7, tRNA:Gly-GCC-1-8, tRNA:Gly-GCC-1-9, tRNA:Gly-GCC-2-1, tRNA:Gly-TCC-1-1, tRNA:Gly-TCC-1-2, tRNA:Gly-TCC-1-3, tRNA:Gly-TCC-1-4, tRNA:Gly-TCC-2-1, tRNA:Gly-TCC-2-2

Cytosolic serine transfer rnas (TRNA-C-SER) (20):
tRNA:Ser-CGA-1-1, tRNA:Ser-AGA-2-4, tRNA:Ser-GCT-2-2, tRNA:Ser-TGA-1-1, tRNA:Ser-CGA-1-4, tRNA:Ser-AGA-3-1, tRNA:Ser-CGA-1-2, tRNA:Ser-AGA-2-5, tRNA:Ser-AGA-2-1, tRNA:Ser-GCT-1-1, tRNA:Ser-AGA-1-1, tRNA:Ser-AGA-2-3, tRNA:Ser-CGA-1-3, tRNA:Ser-GCT-2-5, tRNA:Ser-TGA-2-1, tRNA:Ser-AGA-2-2, tRNA:Ser-GCT-2-3, tRNA:Ser-AGA-3-2, tRNA:Ser-GCT-2-1, tRNA:Ser-GCT-2-4

Cytosolic phenylalanine transfer rnas (TRNA-C-PHE) (8):
tRNA:Phe-GAA-1-2, tRNA:Phe-GAA-1-6, tRNA:Phe-GAA-1-8, tRNA:Phe-GAA-1-4, tRNA:Phe-GAA-1-1, tRNA:Phe-GAA-1-3, tRNA:Phe-GAA-1-7, tRNA:Phe-GAA-1-5

Cytosolic tyrosine transfer rnas (TRNA-C-TYR) (10):
tRNA:Tyr-GTA-1-8, tRNA:Tyr-GTA-2-1, tRNA:Tyr-GTA-1-1, tRNA:Tyr-GTA-1-4, tRNA:Tyr-GTA-1-2, tRNA:Tyr-GTA-1-5, tRNA:Tyr-GTA-1-9, tRNA:Tyr-GTA-1-3, tRNA:Tyr-GTA-1-6, tRNA:Tyr-GTA-1-7

Cytosolic alanine transfer rnas (TRNA-C-ALA) (17):
tRNA:Ala-AGC-1-1, tRNA:Ala-AGC-2-1, tRNA:Ala-AGC-2-10, tRNA:Ala-AGC-2-11, tRNA:Ala-AGC-2-2, tRNA:Ala-AGC-2-3, tRNA:Ala-AGC-2-4, tRNA:Ala-AGC-2-5, tRNA:Ala-AGC-2-6, tRNA:Ala-AGC-2-7, tRNA:Ala-AGC-2-8, tRNA:Ala-AGC-2-9, tRNA:Ala-CGC-1-1, tRNA:Ala-CGC-1-2, tRNA:Ala-CGC-1-3, tRNA:Ala-TGC-1-1, tRNA:Ala-TGC-2-1

Cytosolic tryptophan transfer rnas (TRNA-C-TRP) (8):
tRNA:Trp-CCA-1-1, tRNA:Trp-CCA-1-2, tRNA:Trp-CCA-2-1, tRNA:Trp-CCA-2-2, tRNA:Trp-CCA-2-3, tRNA:Trp-CCA-2-4, tRNA:Trp-CCA-2-5, tRNA:Trp-CCA-2-6

Cytosolic leucine transfer rnas (TRNA-C-LEU) (22):
tRNA:Leu-CAG-1-8 tRNA:Leu-CAA-2-3 tRNA:Leu-CAG-1-5 tRNA:Leu-CAG-1-4 tRNA:Leu-CAG-1-2 tRNA:Leu-TAA-4-1 tRNA:Leu-AAG-1-2 tRNA:Leu-TAA-2-1 tRNA:Leu-TAG-1-1 tRNA:Leu-AAG-1-3 tRNA:Leu-TAA-3-1 tRNA:Leu-CAA-2-1 tRNA:Leu-CAG-1-7 tRNA:Leu-CAG-1-3 tRNA:Leu-TAA-1-1 tRNA:Leu-AAG-1-1 tRNA:Leu-TAG-1-2 tRNA:Leu-AAG-1-4 tRNA:Leu-CAG-1-6 tRNA:Leu-CAA-2-2 tRNA:Leu-CAG-1-1 tRNA:Leu-CAA-1-1

Cytosolic lysine transfer rnas (TRNA-C-LYS) (19):
tRNA:Lys-CTT-1-11, tRNA:Lys-CTT-1-7, tRNA:Lys-CTT-1-10, tRNA:Lys-CTT-1-2, tRNA:Lys-TTT-2-4, tRNA:Lys-CTT-1-8, tRNA:Lys-CTT-1-13, tRNA:Lys-CTT-1-6, tRNA:Lys-TTT-2-5, tRNA:Lys-CTT-1-1, tRNA:Lys-TTT-1-1, tRNA:Lys-CTT-1-12, tRNA:Lys-TTT-2-2, tRNA:Lys-CTT-1-5, tRNA:Lys-TTT-2-1, tRNA:Lys-CTT-1-4, tRNA:Lys-CTT-1-9, tRNA:Lys-TTT-2-3, tRNA:Lys-CTT-1-3

Cytosolic histidine transfer rnas (TRNA-C-HIS) (6):
- tRNA:His-GTG-1-5 (transfer RNA:Histidine-GTG 1-5)
- tRNA:His-GTG-1-2 (transfer RNA:Histidine-GTG 1-2)
- tRNA:His-GTG-1-4 (transfer RNA:Histidine-GTG 1-4)
- tRNA:His-GTG-2-1Psi (transfer RNA:Histidine-GTG 2-1 pseudogene)
- tRNA:His-GTG-1-1 (transfer RNA:Histidine-GTG 1-1)
- tRNA:His-GTG-1-3 (transfer RNA:Histidine-GTG 1-3)

Cytosolic isoleucine transfer rnas (TRNA-C-ILE) (12):
- tRNA:Ile-AAT-1-4 (transfer RNA:Isoleucine-AAT 1-4)
- tRNA:Ile-TAT-1-2 (transfer RNA:Isoleucine-TAT 1-2)
- tRNA:Ile-TAT-1-1 (transfer RNA:Isoleucine-TAT 1-1)
- tRNA:Ile-AAT-1-6 (transfer RNA:Isoleucine-AAT 1-6)
- tRNA:Ile-AAT-1-2 (transfer RNA:Isoleucine-AAT 1-2)
- tRNA:Ile-AAT-1-5 (transfer RNA:Isoleucine-AAT 1-5)
- tRNA:Ile-AAT-1-7 (transfer RNA:Isoleucine-AAT 1-7)
- tRNA:Ile-AAT-2-1Psi (transfer RNA:Isoleucine-AAT 2-1 pseudogene)
- tRNA:Ile-AAT-1-9 (transfer RNA:Isoleucine-AAT 1-9)
- tRNA:Ile-AAT-1-3 (transfer RNA:Isoleucine-AAT 1-3)
- tRNA:Ile-AAT-1-1 (transfer RNA:Isoleucine-AAT 1-1)
- tRNA:Ile-AAT-1-8 (transfer RNA:Isoleucine-AAT 1-8)

Cytosolic arginine transfer rnas (TRNA-C-ARG) (26):
tRNA:Arg-ACG-1-7, tRNA:Arg-TCG-2-1, tRNA:Arg-TCG-3-4, tRNA:Arg-TCT-2-1, tRNA:Arg-ACG-1-5, tRNA:Arg-TCG-3-1, tRNA:Arg-TCT-3-1, tRNA:Arg-TCG-2-2, tRNA:Arg-CCT-1-1, tRNA:Arg-ACG-1-4, tRNA:Arg-TCG-4-1, tRNA:Arg-ACG-1-8, tRNA:Arg-ACG-1-9, tRNA:Arg-ACG-1-10, tRNA:Arg-TCT-1-1, tRNA:Arg-TCG-2-4, tRNA:Arg-TCG-3-2, tRNA:Arg-CCT-1-2, tRNA:Arg-CCT-1-3, tRNA:Arg-ACG-1-2, tRNA:Arg-ACG-1-3, tRNA:Arg-ACG-1-1, tRNA:Arg-TCG-2-3, tRNA:Arg-TCG-1-1, tRNA:Arg-TCG-3-3,
tRNA:Arg-ACG-1-6

Cytosolic valine transfer rnas (TRNA-C-VAL) (15):
tRNA:Val-AAC-2-1 tRNA:Val-CAC-2-5 tRNA:Val-TAC-1-1 tRNA:Val-AAC-2-2 tRNA:Val-CAC-2-1 tRNA:Val-AAC-2-4 tRNA:Val-AAC-2-3 tRNA:Val-AAC-1-2 tRNA:Val-CAC-2-2 tRNA:Val-CAC-1-1 tRNA:Val-CAC-2-3 tRNA:Val-TAC-1-2 tRNA:Val-CAC-2-4 tRNA:Val-CAC-2-6 tRNA:Val-AAC-1-1

Cytosolic asparagine transfer rnas (TRNA-C-ASN) (10):
tRNA:Asn-GTT-1-3, tRNA:Asn-GTT-1-7, tRNA:Asn-GTT-1-5, tRNA:Asn-GTT-1-4, tRNA:Asn-GTT-1-8, tRNA:Asn-GTT-1-1, tRNA:Asn-GTT-1-6, tRNA:Asn-GTT-1-9, tRNA:Asn-GTT-1-2, tRNA:Asn-GTT-1-10

Cytosolic selenocysteine transfer rnas (TRNA-C-SEC) (1):
tRNA:SeC-TCA-1-1

Cytosolic methionine transfer rnas (TRNA-C-MET) (12):
- tRNA:Met-CAT-1-2 (transfer RNA:Methionine-CAT 1-2)
- tRNA:Met-CAT-2-1 (transfer RNA:Methionine-CAT 2-1)
- tRNA:iMet-CAT-1-3 (transfer RNA:initiator Methionine-CAT 1-3)
- tRNA:Met-CAT-1-4 (transfer RNA:Methionine-CAT 1-4)
- tRNA:iMet-CAT-1-4 (transfer RNA:initiator Methionine-CAT 1-4)
- tRNA:iMet-CAT-2-1 (transfer RNA:initiator Methionine-CAT 2-1)
- tRNA:Met-CAT-1-3 (transfer RNA:Methionine-CAT 1-3)
- tRNA:iMet-CAT-1-5 (transfer RNA:initiator Methionine-CAT 1-5)
- tRNA:Met-CAT-1-5 (transfer RNA:Methionine-CAT 1-5)
- tRNA:iMet-CAT-1-2 (transfer RNA:initiator Methionine-CAT 1-2)
- tRNA:iMet-CAT-1-1 (transfer RNA:initiator Methionine-CAT 1-1)
- tRNA:Met-CAT-1-1 (transfer RNA:Methionine-CAT 1-1)

Cytosolic glutamic acid transfer rnas (TRNA-C-GLU) (21):
- tRNA:Glu-CTC-1-1 (transfer RNA:Glutamic acid-CTC 1-1)
- tRNA:Glu-CTC-2-1 (transfer RNA:Glutamic acid-CTC 2-1)
- tRNA:Glu-CTC-2-2 (transfer RNA:Glutamic acid-CTC 2-2)
- tRNA:Glu-CTC-2-3 (transfer RNA:Glutamic acid-CTC 2-3)
- tRNA:Glu-CTC-3-1 (transfer RNA:Glutamic acid-CTC 3-1)
- tRNA:Glu-CTC-3-2 (transfer RNA:Glutamic acid-CTC 3-2)
- tRNA:Glu-CTC-3-3 (transfer RNA:Glutamic acid-CTC 3-3)
- tRNA:Glu-CTC-3-4 (transfer RNA:Glutamic acid-CTC 3-4)
- tRNA:Glu-CTC-3-5 (transfer RNA:Glutamic acid-CTC 3-5)
- tRNA:Glu-CTC-3-6 (transfer RNA:Glutamic acid-CTC 3-6)
- tRNA:Glu-CTC-3-7 (transfer RNA:Glutamic acid-CTC 3-7)
- tRNA:Glu-CTC-3-8 (transfer RNA:Glutamic acid-CTC 3-8)
- tRNA:Glu-CTC-3-9 (transfer RNA:Glutamic acid-CTC 3-9)
- tRNA:Glu-CTC-5-1Psi (transfer RNA:Glutamic acid-CTC 5-1 pseudogene)
- tRNA:Glu-CTC-6-1Psi (transfer RNA:Glutamic acid-CTC 6-1 pseudogene)
- tRNA:Glu-TTC-1-1 (transfer RNA:Glutamic acid-TTC 1-1)
- tRNA:Glu-TTC-1-2 (transfer RNA:Glutamic acid-TTC 1-2)
- tRNA:Glu-TTC-1-3 (transfer RNA:Glutamic acid-TTC 1-3)
- tRNA:Glu-TTC-1-4 (transfer RNA:Glutamic acid-TTC 1-4)
- tRNA:Glu-TTC-1-5 (transfer RNA:Glutamic acid-TTC 1-5)
- tRNA:Glu-TTC-1-6 (transfer RNA:Glutamic acid-TTC 1-6)

Cytosolic threonine transfer rnas (TRNA-C-THR) (18):
tRNA:Thr-AGT-1-3 tRNA:Thr-AGT-1-2 tRNA:Thr-AGT-1-7 tRNA:Thr-AGT-1-5 tRNA:Thr-CGT-1-2 tRNA:Thr-AGT-2-1 tRNA:Thr-TGT-2-2 tRNA:Thr-TGT-1-1 tRNA:Thr-AGT-1-6 tRNA:Thr-AGT-1-4 tRNA:Thr-CGT-1-1 tRNA:Thr-TGT-2-3 tRNA:Thr-AGT-3-1Psi tRNA:Thr-AGT-1-1 tRNA:Thr-CGT-1-3 tRNA:Thr-TGT-2-4 tRNA:Thr-TGT-2-5 tRNA:Thr-TGT-2-1

Cytosolic glutamine transfer rnas (TRNA-C-GLN) (12):
- tRNA:Gln-CTG-2-5 (transfer RNA:Glutamine-CTG 2-5)
- tRNA:Gln-CTG-4-1 (transfer RNA:Glutamine-CTG 4-1)
- tRNA:Gln-CTG-3-1 (transfer RNA:Glutamine-CTG 3-1)
- tRNA:Gln-CTG-2-4 (transfer RNA:Glutamine-CTG 2-4)
- tRNA:Gln-CTG-2-1 (transfer RNA:Glutamine-CTG 2-1)
- tRNA:Gln-CTG-1-1 (transfer RNA:Glutamine-CTG 1-1)
- tRNA:Gln-CTG-2-2 (transfer RNA:Glutamine-CTG 2-2)
- tRNA:Gln-TTG-1-3 (transfer RNA:Glutamine-TTG 1-3)
- tRNA:Gln-TTG-2-1 (transfer RNA:Glutamine-TTG 2-1)
- tRNA:Gln-TTG-1-2 (transfer RNA:Glutamine-TTG 1-2)
- tRNA:Gln-CTG-2-3 (transfer RNA:Glutamine-CTG 2-3)
- tRNA:Gln-TTG-1-1 (transfer RNA:Glutamine-TTG 1-1)
